# autosomal recessive nonsyndromic deafness 117

Organism: Homo sapiens
Source: Alliance of Genome Resources disease annotations
Evidence codes: IAGP association of genotype and phenotype

An autosomal recessive nonsyndromic deafness characterized by bilateral moderate-to-profound sensorineural deafness with onset in early childhood that has material basis in homozygous mutation in the CLRN2 gene on chromosome 4p15.

Associated genes (1):
- CLRN2 (clarin 2): implicated, IAGP

Identifier: DOID:0070671
Synonyms: autosomal recessive deafness 117; CLRN2-RELATED CONDITION; DFNB117; HEARING LOSS, AUTOSOMAL RECESSIVE 117
Parent terms: is a autosomal recessive nonsyndromic deafness
